Structure: thin descending limb of outer medulla
Species: Mus musculus
Database: Alliance of Genome Resources curated wild-type expression
Identifier: EMAPA:28325
Parent terms: part of loop of Henle, outer medullary portion
Aspect: anatomical structure

Genes expressed here (25):
- 0610005C13Rik (RIKEN cDNA 0610005C13 gene): (TS25, RNA in situ)
- Anapc11 (anaphase promoting complex subunit 11): (TS27, RNA in situ)
- Angpt2 (angiopoietin 2): (TS27, RNA in situ) PMID:10446940
- Aqp1 (aquaporin 1): (TS28, immunohistochemistry) PMID:19367412; (TS28, RNA in situ); 1 more
- Arnt2 (aryl hydrocarbon receptor nuclear translocator 2): (TS27, RNA in situ)
- Esrrg (estrogen-related receptor gamma): (TS27, RNA in situ)
- Foxj2 (forkhead box J2): (TS27, RNA in situ)
- Fxyd2 (FXYD domain-containing ion transport regulator 2): (TS28, RNA in situ)
- Gclc (glutamate-cysteine ligase, catalytic subunit): (TS28, RNA in situ)
- Gprc5a (G protein-coupled receptor, family C, group 5, member A): (TS28, RNA in situ)
- Hhex (hematopoietically expressed homeobox): (TS28, RNA in situ)
- Lig1 (ligase I, DNA, ATP-dependent): (TS28, RNA in situ)
- Pax8 (paired box 8): (TS28, RNA in situ)
- Prdx5 (peroxiredoxin 5): (TS27, RNA in situ)
- Rnf43 (ring finger protein 43): (TS27, RNA in situ)
- Rorc (RAR-related orphan receptor gamma): (TS27, RNA in situ)
- Slc14a2 (solute carrier family 14 (urea transporter), member 2): (TS28, RNA in situ)
- Slc39a8 (solute carrier family 39 (metal ion transporter), member 8): (TS26, RNA in situ)
- Slc43a2 (solute carrier family 43, member 2): (TS26, RNA in situ)
- Slc4a11 (solute carrier family 4, sodium bicarbonate transporter-like, member 11): (TS26, RNA in situ)
- Slc5a3 (solute carrier family 5 (inositol transporters), member 3): (TS28, RNA in situ)
- Slc6a18 (solute carrier family 6 (neurotransmitter transporter), member 18): (TS26, RNA in situ)
- Sorl1 (sortilin-related receptor, LDLR class A repeats-containing): (TS26, RNA in situ)
- Tfap2b (transcription factor AP-2 beta): (TS27, RNA in situ)
- Zfp91 (zinc finger protein 91): (TS27, RNA in situ)
